Organism: Homo sapiens
Source: MSigDB 2026.2.Hs, Human Phenotype Ontology

Members (14):
ARID2, CARD11, CARMIL2, CD28, DOCK8, IKBKG, IRF4, ITPR3, MVK, NCKAP1L, PGM3, PIK3CD, PIK3R1, STK4

Gene set: HP_UNUSUAL_VIRAL_SKIN_INFECTION
Unusual viral skin infection. An increased susceptibility to viral infection of the skin, as manifested by a recurrent or severe cutaneous viral infection, or by a skin infection caused by an atypical or opportunistic organism. Common causative organisms include herpes simplex virus, varicella-zoster virus, human papillomavirus, and Molluscum contagiosum. []
Exact source: HP:5210232
